FHL1 (Fhl1p)
Saccharomyces cerevisiae, TFLink, small- and large-scale evidence

Targets (1613):
AAC1, AAC3, AAD4, AAD6, AAH1, AAR2, AAT1, ABP140, ACA1, ACC1, ACF2, ACF4, ACH1, ACM1, ACO1, ACO2, ACS1, ADA2, ADE1, ADE3, ADH1, ADH3, ADH5, ADI1, ADO1,
ADR1, ADY2, AEP1, AEP2, AFG3, AFI1, AFR1, AFT1, AGA2, AGE1, AGP1, AGP2, AHA1, AHP1, AI1, AIF1, AIM17, AIM19, AIM20, AIM23, AIM26, AIM29, AIM32, AIM34, AIM4,
AIM41, AIM44, AIM7, AIR1, ALB1, ALD2, ALD3, ALD4, ALD5, ALD6, ALE1, ALG13, ALG14, ALG3, ALG8, ALP1, ALT1, AMN1, AMS1, ANP1, APC9, APE1, APE2, APE3, APS2,
APS3, AQR1, ARA1, ARA2, ARC15, ARE1, ARF1, ARF2, ARG1, ARG3, ARG80, ARG81, ARG82, ARN2, ARO2, ARO9, ARR2, ART5, ASC1, ASF1, ASG1, ASG7, ASN1, ASP1, ASR1,
AST2, ATF2, ATG15, ATG16, ATG17, ATG19, ATG22, ATG27, ATG29, ATG31, ATG33, ATG34, ATG36, ATG38, ATG39, ATG41, ATG5, ATG8, ATO2, ATO3, ATP19, ATP20, ATP7, ATP8, ATR1,
ATS1, ATX2, AUA1, AUR1, AUS1, AVO2, AVT3, AXL1, AZF1, BAP3, BAR1, BAS1, BAT2, BBC1, BCK1, BDF1, BDF2, BDH1, BDH2, BEM2, BFA1, BIO4, BLI1, BLS1, BMH1,
BMT5, BNA1, BNA2, BNS1, BOR1, BRL1, BSC1, BSC4, BST1, BTN2, BUB1, BUB2, BUD19, BUD20, BUD23, BUD31, BUG1, BUL1, BUL2, BUR6, BXI1, BYE1, CAB3, CAF120, CAF130,
CAR1, CAR2, CAT8, CBF2, CBK1, CBP1, CBP2, CBP4, CCM1, CCT6, CCW12, CCW22, CDA1, CDC13, CDC19, CDC26, CDC27, CDC31, CDC5, CDC6, CDH1, CHA1, CHS3, CHS7, CIN1,
CIN5, CIN8, CIS3, CIT1, CIT2, CIT3, CKI1, CLB6, CLD1, CLN1, CLN3, CMC4, CMR1, CNL1, COA4, COA6, COB, COG5, COG7, COQ2, COQ3, COQ4, COR1, COX10, COX11,
COX12, COX13, COX19, COX2, COX20, COX4, COX5B, COX6, COX7, COX8, CPA1, CPD1, CPR1, CRC1, CRD1, CRF1, CRG1, CSE2, CSI1, CSM2, CSN9, CSR2, CTF19, CTH1, CTT1,
CUE4, CUE5, CUP1-1, CUP1-2, CUP2, CUP9, CWC15, CWC2, CWC21, CWP2, CYB2, CYC3, CYC7, CYC8, CYK3, CYT1, DAL4, DAM1, DAS1, DAT1, DBP2, DBP7, DBP8, DCP2, DCS1,
DCS2, DDI3, DDR2, DDR48, DED81, DEF1, DEP1, DFG10, DFR1, DGA1, DHH1, DHR2, DIA1, DIA3, DIB1, DIC1, DIF1, DIT1, DLD1, DLD3, DLT1, DMC1, DOC1, DOG2, DOT6,
DPB4, DPH1, DPL1, DRS1, DSE4, DSF1, DSK2, DSS1, DUR1, DUR3, DUS1, EBS1, ECL1, ECM1, ECM10, ECM11, ECM12, ECM15, ECM18, ECM3, ECM30, ECM32, ECM34, ECM4, ECM7,
EDC1, EDC2, EDS1, EFB1, EFM2, EFT1, EIS1, ELA1, ELG1, ELO2, ELP4, EMG1, EMI2, EMP24, EMP46, EMP65, EMW1, ENA1, ENO1, ENT1, ENT4, ENV11, EPT1, ERC1, ERD1,
ERG1, ERG11, ESBP6, ESC1, ESL2, ESS1, ETP1, ETR1, EXG1, FAA1, FAA3, FAA4, FAB1, FAD1, FAF1, FAR3, FAR7, FBP26, FCP1, FCY2, FCY21, FCY22, FES1, FET3, FEX1,
FEX2, FHL1, FIT1, FKH2, FKS1, FLC1, FLO1, FLO5, FLO8, FLO9, FMC1, FMP16, FMP23, FMP33, FMP40, FMP45, FMP46, FMP48, FMT1, FOL2, FOX2, FPS1, FRE1, FRE2, FRE4,
FRE5, FRE7, FRE8, FRM2, FRS1, FRS2, FRT2, FTR1, FUI1, FUN14, FUN19, FUN26, FUN30, FUR4, FUS1, FUS2, FYV1, FYV10, FYV12, FYV6, FZF1, GAB1, GAC1, GAD1, GAL7,
GAS2, GAS4, GAT1, GAT2, GCD11, GCN4, GCV1, GCV3, GCY1, GDB1, GDH1, GDH2, GDS1, GEP3, GEP5, GFD1, GFD2, GGC1, GIC2, GID7, GID8, GIP2, GIP3, GIS4, GIT1,
GLC3, GLC8, GLG1, GLK1, GLN1, GLO4, GLY1, GND2, GOR1, GPA2, GPC1, GPD1, GPG1, GPH1, GPI1, GPI13, GPI14, GPM1, GPM2, GPP1, GPP2, GPT2, GPX1, GRE1, GRH1,
GRS2, GRX1, GRX8, GSC2, GSH1, GSM1, GSP2, GSY1, GSY2, GTF1, GTO3, GTT2, GTT3, GUP2, GUT1, GUT2, GYP5, GYP6, GYP7, HAC1, HAL1, HAP1, HAP5, HAS1, HBT1,
HCM1, HEF3, HEL1, HEM1, HEM12, HFI1, HHF1, HHT1, HIS3, HIS4, HLR1, HMF1, HMLALPHA1, HMLALPHA2, HMO1, HMRA1, HMRA2, HMS1, HMS2, HMT1, HMX1, HNM1, HNT1, HNT2, HNT3,
HO, HOG1, HOL1, HOM2, HOP1, HOR7, HOT13, HPF1, HPT1, HRD1, HSE1, HSF1, HSP104, HSP12, HSP150, HSP26, HSP30, HSP31, HSP42, HSP78, HSP82, HST1, HST2, HSV2, HTL1,
HTZ1, HUA1, HUB1, HXK1, HXT1, HXT13, HXT14, HXT4, HXT5, HXT6, HXT7, HXT8, HXT9, HYP2, IBA57, ICS2, ICS3, ICY1, IDP1, IDP3, IES5, IES6, IFH1, IGD1, IGO1,
IKS1, ILV3, ILV5, IMA1, IMA2, IMA3, IMA4, IMD1, IMD4, IME1, IMG1, IMO32, IMP2, IMP2', INA22, INH1, INM2, INN1, INO1, INO2, INO4, INO80, INP2, IPT1, IRC13,
IRC23, IRC24, IRC4, ISC1, ISF1, IST1, IST3, ISU1, ISU2, ISY1, ITR1, ITR2, IVY1, IWR1, IXR1, IZH1, IZH3, IZH4, JEN1, JID1, JIP4, JJJ1, JJJ3, JLP1, JNM1,
KCC4, KDX1, KEX2, KGD4, KIN82, KNH1, KNS1, KTI11, LAM5, LAS17, LCB3, LCL1, LDB18, LEU2, LEU4, LIF1, LIN1, LOH1, LOS1, LPX1, LRG1, LRO1, LSB5, LSM2, LSM3,
LSM5, LTE1, LYP1, LYS14, LYS20, LYS9, MAE1, MAK10, MAK16, MAK21, MAL11, MAL12, MAL32, MAM33, MBR1, MCD4, MCH4, MCM1, MCM7, MCP1, MCR1, MDG1, MDH1, MDH2, MDJ1,
MDL2, MDM32, MDY2, MEC3, MED8, MEF1, MEP2, MEP3, MET13, MET16, MET17, MET2, MET3, MET30, MET4, MET5, MET6, MET8, MF(ALPHA)1, MF(ALPHA)2, MFA1, MFA2, MFM1, MFT1, MGA1,
MGS1, MHF2, MHP1, MIG2, MIP1, MIR1, MIT1, MIX14, MKC7, MLC2, MLF3, MLP1, MLP2, MLS1, MMF1, MMM1, MMP1, MMS22, MMT1, MNL1, MNL2, MNN1, MNN11, MNN2, MNN4,
MNN9, MOB2, MOH1, MON1, MOT1, MOT3, MPC1, MPC2, MPC3, MPM1, MPS2, MPS3, MRH4, MRK1, MRL1, MRM2, MRP4, MRP8, MRPL10, MRPL17, MRPL19, MRPL24, MRPL4, MRS2, MRS3,
MRS6, MSA2, MSB2, MSC1, MSC6, MSG5, MSH3, MSH4, MSH5, MSN1, MSN4, MSO1, MSP1, MSR1, MSS1, MSS116, MSS4, MST1, MTH1, MTL1, MTO1, MUB1, MUD1, MUP1, MUP3,
MUS81, MYO1, MYO3, NAB6, NAF1, NAG1, NAS2, NAT3, NAT4, NCA3, NCE102, NCE103, NCP1, NCS2, NDC1, NDE2, NDI1, NDL1, NDT80, NEJ1, NEO1, NET1, NGL3, NHP2, NIP1,
NIP7, NMA1, NOG1, NOG2, NOP1, NOP12, NOP58, NPL3, NQM1, NRD1, NRG1, NRM1, NRP1, NSE5, NSR1, NST1, NTA1, NTC20, NTE1, NTG1, NUD1, NUP120, NUP2, NUP42, OAC1,
OCA5, OCT1, OGG1, OLI1, OM14, OM45, OMA1, OPI10, OPI3, OPT1, OPT2, ORM2, OSW2, OXA1, OYE3, PAC11, PAD1, PAI3, PAM18, PAR32, PAU21, PBI2, PCA1, PCD1, PCK1,
PCL1, PCL5, PCM1, PDC1, PDC2, PDC6, PDE1, PDE2, PDI1, PDR15, PDR16, PEP12, PES4, PET117, PET122, PET130, PET18, PET20, PET309, PEX17, PEX18, PEX27, PEX30, PFF1, PFS1,
PFS2, PGI1, PGK1, PGM2, PHA2, PHD1, PHM6, PHM7, PHM8, PHO11, PHO12, PHO2, PHO23, PHO3, PHO4, PHO5, PHO8, PHO81, PHO84, PHO86, PHO90, PHO92, PIC2, PIG2, PIL1,
PIN3, PIR3, PIR5, PLB1, PLB2, PLB3, PLM2, PMA1, PMP2, PMP3, PMR1, PMT1, PNC1, PNO1, PNS1, POC4, POF1, POL32, POL5, POP1, POP3, POP4, POP7, POS5, POT1,
POX1, PPH21, PPH3, PPM2, PPN1, PPR1, PPT2, PRB1, PRD1, PRE10, PRE2, PRE6, PRE7, PRM10, PRM2, PRM5, PRM7, PRM8, PRM9, PRP16, PRS1, PRY1, PRY2, PRY3, PSA1,
PSE1, PSF1, PTC2, PTK1, PTP3, PTR2, PUB1, PUF2, PUF4, PUN1, PUP2, PUS7, PUT1, PUT4, PWP2, PXA1, PXA2, PYC2, PYK2, QCR10, QCR2, QCR6, QCR7, QCR8, QCR9,
RAD16, RAD28, RAD33, RAD34, RAD4, RAD54, RAS1, RAS2, RAX1, RAX2, RBL2, RCL1, RCN1, RCN2, RCR1, RCR2, RDS1, REC107, REC114, REC8, RED1, REE1, REG2, REH1, REX2,
RFM1, RFU1, RFX1, RGI1, RGI2, RGM1, RGS2, RHO2, RHO3, RHO5, RIA1, RIB3, RIC1, RIM21, RIM4, RIM8, RIP1, RIX1, RIX7, RKI1, RLM1, RMD9, RME1, RMI1, RMR1,
RNP1, RNR1, RNR2, RNR3, RNR4, RNY1, ROG1, ROT2, ROX1, ROX3, RPA12, RPA14, RPA34, RPA43, RPB8, RPC10, RPC19, RPC31, RPF2, RPI1, RPL10, RPL11A, RPL11B, RPL12A, RPL12B,
RPL13A, RPL13B, RPL14A, RPL14B, RPL15A, RPL15B, RPL16A, RPL16B, RPL17A, RPL17B, RPL18A, RPL18B, RPL19A, RPL19B, RPL1A, RPL1B, RPL20A, RPL20B, RPL21A, RPL21B, RPL22A, RPL22B, RPL23A, RPL23B, RPL24A,
RPL24B, RPL25, RPL26A, RPL26B, RPL27A, RPL27B, RPL28, RPL29, RPL2A, RPL2B, RPL3, RPL30, RPL31A, RPL31B, RPL32, RPL33A, RPL33B, RPL34A, RPL34B, RPL35A, RPL35B, RPL36A, RPL36B, RPL37A, RPL37B,
RPL38, RPL39, RPL40A, RPL40B, RPL41A, RPL41B, RPL42A, RPL42B, RPL43A, RPL43B, RPL4A, RPL4B, RPL5, RPL6A, RPL6B, RPL7A, RPL7B, RPL8A, RPL8B, RPL9A, RPL9B, RPO21, RPO26, RPO31, RPP0,
RPP1A, RPP1B, RPP2A, RPP2B, RPR2, RPS0A, RPS0B, RPS10A, RPS10B, RPS11A, RPS11B, RPS12, RPS13, RPS14A, RPS14B, RPS15, RPS16A, RPS16B, RPS17A, RPS17B, RPS18A, RPS18B, RPS19A, RPS19B, RPS1A,
RPS1B, RPS2, RPS20, RPS21A, RPS21B, RPS22A, RPS22B, RPS23A, RPS23B, RPS24A, RPS24B, RPS25A, RPS25B, RPS26A, RPS26B, RPS27A, RPS27B, RPS28A, RPS28B, RPS29A, RPS29B, RPS3, RPS30A, RPS30B, RPS31,
RPS4A, RPS4B, RPS5, RPS6A, RPS6B, RPS7A, RPS7B, RPS8A, RPS8B, RPS9A, RPS9B, RPT3, RQC1, RRD1, RRG1, RRG8, RRN3, RRN5, RRN6, RRN7, RRP40, RRP5, RRS1, RRT1, RRT13,
RRT15, RRT5, RRT6, RSA4, RSB1, RSC8, RSF1, RSM10, RSM28, RSM7, RSN1, RTA1, RTC2, RTC3, RTK1, RTN2, RTR1, RTR2, RTS3, RTT10, RTT105, RVS161, RVS167, RXT3, SAC7,
SAF1, SAG1, SAM1, SAM3, SBE2, SBH2, SBP1, SCM3, SCS3, SCT1, SCW11, SDH1, SDH5, SDH6, SDH7, SDH8, SDL1, SDS22, SDS24, SEC10, SEC31, SEC59, SED1, SEH1, SEN15,
SER1, SES1, SET2, SET4, SFC1, SFG1, SFK1, SFL1, SFT1, SGA1, SGF11, SGF29, SGS1, SHG1, SHH3, SHM2, SHR5, SHS1, SHY1, SIL1, SIM1, SIP18, SIP4, SIP5, SIR3,
SIS1, SIT1, SIT4, SKG6, SKI6, SKM1, SKS1, SLD5, SLS1, SLT2, SLX8, SMA1, SMD2, SMD3, SMF3, SMM1, SMP1, SNA3, SNC1, SND1, SNF11, SNF2, SNF6, SNN1, SNO1,
SNO2, SNU56, SNX3, SNZ1, SOD1, SOD2, SOF1, SOH1, SOK1, SOK2, SOL3, SOL4, SOM1, SOP4, SOR1, SPB1, SPC24, SPC25, SPC97, SPC98, SPG1, SPG4, SPG5, SPI1, SPL2,
SPO1, SPO19, SPO20, SPO22, SPO24, SPO73, SPO74, SPR3, SPS100, SPS19, SPS4, SPT21, SPT5, SRB2, SRB6, SRB7, SRF1, SRL3, SRN2, SRO9, SRP102, SRP40, SRT1, SRY1, SSA4,
SSB1, SSE2, SSK1, SSN3, SSQ1, SST2, STB2, STB4, STB5, STD1, STE12, STE18, STE2, STE3, STE50, STE6, STF1, STF2, STL1, STM1, STN1, STO1, STP4, STU1, SUC2,
SUE1, SUI1, SUL1, SUM1, SUN4, SUR1, SUR7, SUT1, SVL3, SVS1, SWC7, SWH1, SWI1, SWM1, SWT21, SXM1, SYF1, SYG1, SYM1, SYN8, TAF1, TAH1, TAL1, TAT1, TAT2,
TBF1, TBS1, TCB2, TCB3, TDA10, TDA3, TDA5, TDA9, TDH1, TDH3, TEC1, TEF1, TEF4, TEM1, TEP1, TES1, TFC3, TFC4, TFS1, TGL2, TGL5, THI11, THI2, THI7, THP2,
TIF3, TIM10, TIM12, TIM17, TIM21, TIM23, TIM9, TIP20, TKL2, TLD1, TMA10, TMA17, TMA46, TMN3, TOD6, TOP3, TOS2, TOS4, TOS8, TPI1, TPK1, TPK2, TPK3, TPM2, TPO1,
TPO2, TPO3, TPS1, TPS2, TRF5, TRM1, TRM11, TRM112, TRM2, TRM44, TRM5, TRP1, TRP4, TRR1, TRS23, TRX1, TRX2, TRX3, TRZ1, TSA1, TSA2, TSL1, TSR1, TUP1, TY1A-DR2,
TY1A-NL1, TY1A-NL2, TY1B-A, TY1B-ER1, TY1B-GR1, TY1B-GR2, TY1B-JR1, TY1B-LR3, TY1B-ML2, TY1B-MR1, TY1B-NL2, TY1B-OL, TY1B-PL, TY1B-PR1, TY1B-PR2, TY3A-G, TY4A-H, TY4A-J, TYE7, UBC5, UBC8, UBI4, UBP1, UBP10, UBP15,
UBP3, UBP5, UBX3, UBX6, UGA1, UGA2, UGO1, UGP1, UGX2, UIP3, UIP4, UME6, UMP1, URA10, URA8, URC2, USE1, USV1, UTH1, UTP15, UTP18, UTP21, UTP22, UTP23, UTP25,
UTP6, UTP9, UTR2, UTR5, VAB2, VAM3, VAR1, VBA1, VBA2, VHR1, VHS1, VHT1, VID24, VID30, VIK1, VMA1, VMA13, VMA4, VMA6, VMA7, VPS20, VPS51, VPS53, VPS54, VPS73,
VRG4, VRP1, VTC1, VTC2, VTC3, VTC4, VTI1, VTS1, WHI4, WHI5, WSC2, WSC3, XBP1, XDJ1, XKS1, XYL2, YAH1, YAP1801, YAP6, YAP7, YAT1, YCK2, YEF3, YEH1, YET2,
YET3, YGK3, YGP1, YHI9, YHM2, YHP1, YIG1, YIP4, YKU80, YML6, YNG1, YOS1, YOX1, YPC1, YPI1, YPK2, YPS1, YPS3, YPS5, YPS6, YPT11, YPT32, YPT53, YRB2, YRF1-4,
YRF1-5, YRF1-6, YRO2, YSC84, YTH1, YTM1, ZDS1, ZEO1, ZPS1, ZRC1, ZRG17, ZRG8, ZTA1
